# female breast carcinoma

Organism: Danio rerio
Source: Alliance of Genome Resources disease annotations
Evidence codes: IEA electronic annotation

A breast carcinoma that is manifested in the female breast.

Associated genes (1):
- fgfr2 (fibroblast growth factor receptor 2): implicated via orthology, IEA based on FGFR2 (Hsa)

Identifier: DOID:7843
Synonyms: carcinoma of female breast; mammary carcinoma of female breast
Parent terms: is a female breast cancer; is a breast carcinoma
